microRNA set: NONMMUG008946
Species: Mus musculus
Database: miEAA, NPInter precursor

microRNAs (5):
mmu-mir-212, mmu-mir-224, mmu-mir-150, mmu-mir-494, mmu-mir-455
